POMP
Homo sapiens, Enrichr library BioPlex 2017

Set type: proteins that physically interact with the named protein or belong to its complex
Resource: http://bioplex.hms.harvard.edu/

Genes (10):
FOXR2, PHAF1, PSMA1, PSMB1, PSMB2, PSMB3, PSMB4, PSMB7, PSMB9, PSMG2
